Frontal cutaneous lipoma
Homo sapiens, Human Phenotype Ontology gene annotations

Presence of a cutaneous lipoma on the forehead.

Identifier: HP:0007541
Parent terms: is a Neoplasm of the skin; is a Lipoma

Genes with this phenotype in their diseases (1):
- ALX3 (ALX homeobox 3): frontorhiny (OMIM:136760)
